Organism: Sus scrofa
Source: Gene Ontology annotations
Aspect: molecular function
Evidence codes: IBA biological aspect of ancestor; IEA electronic annotation; ISS sequence or structural similarity

Genes annotated directly (3):
- DPEP1 (dipeptidase 1): enables, IEA; ISS
- ACE (angiotensin I converting enzyme): enables, ISS; IEA
- CPQ (carboxypeptidase Q): enables, IEA; IBA

Genes annotated directly: enables, IEA (5):
ADAM10, ADAM17, CNDP1, CNDP2, DPEP2

GO term: metallodipeptidase activity
Catalysis of the hydrolysis of a dipeptide by a mechanism in which water acts as a nucleophile, one or two metal ions hold the water molecule in place, and charged amino acid side chains are ligands for the metal ions.
Identifier: GO:0070573
Synonyms: metallo-exo-dipeptidase activity; metalloexodipeptidase activity
Parent terms: is a metalloexopeptidase activity; is a dipeptidase activity
